Peroxisome biogenesis disorders
Homo sapiens, Enrichr library Rare Diseases GeneRIF ARCHS4 Predictions

Set type: genes associated with a disease
Resource: https://www.ncbi.nlm.nih.gov/gene/about-generif

Genes (200):
RUSF1, EIF3B, PTBP1, EEF1D, FKBP4, MYBBP1A, ANKLE2, RNF187, USP5, TAOK2, MAF1, NEK9, CPTP, WDR6, RANGAP1, SENP3, NOC2L, DNM2, CTU2, URB1, LRFN4, MAP2K2, NCLN, PRPF6, AP1S1,
EEF1G, EEF2, PHB2, GAK, NOP9, U2AF2, SND1, MXD4, LAIR2, MTA2, HNRNPUL1, ARHGEF18, MACROD1, SNRNP200, ISOC2, E2F1, GPAA1, DDX19A, UBA1, MAN1B1, MTREX, TMEM129, CNNM3, CUL9, TAF6L,
CMTR1, NPLOC4, H4C2, MIB2, NEURL4, RP11-613F7.1, IKBKB, NAA38, GANAB, SLC25A10, TRAP1, SUPT5H, PGAM5, TONSL, STRN4, LLGL1, FAAP100, NMT1, SYMPK, ATAD3A, MCM2, CORO1B, PRRC2A, GGA1, STUB1,
UPF1, SREBF1, PTPA, SH2B1, STK11, MAPK12, CCAR2, INTS1, SLC33A2, ESRRA, DLST, RPUSD1, HDGF, CDK16, LRWD1, MAZ, PTGES2, TRIM28, EIF4G1, NOL6, ATAD3B, USP19, SBF1, THOP1, DHX30,
SEPTIN9, ELAC2, LRPPRC, POLG, DDX54, MTOR, NUP210, ANAPC2, EIF4H, NSUN2, SLC4A2, GCN1, POLRMT, RBM14, DUS1L, MBD3, MRM1, ZNF646, PRMT1, AKT2, PRPF8, PPP5C, DHX37, RRP7A, REPIN1,
RNF40, HNRNPL, TRAF4, KDM5C, MRPL4, MOGS, PHRF1, PES1, TSSK5P, CYC1, ARFGAP2, EIF4B, SH3GLB2, GTF3C1, CAD, SMARCD2, SLC35D2, PPP6R1, LONP1, UBE3C, LRRC45, SMARCD1, CACTIN, NPM3, GATD1,
NDUFA3, DVL1, CLUH, SKIC2, PACSIN3, VARS1, HTT, FCRL6, AKT1, CTB-50L17.10, HSF1, ZBTB12, FMC1-LUC7L2, OGDH, PRPF19, TGS1, RPL29P11, PCNX3, BLTP2, SDHA, XAB2, PKN1, POLD1, RPTOR, TMEM250,
TOMM40, ADAM15, SMG5, SCRIB, MCM3AP, AARS2, JMJD8, NELFB, UBTF, ICMT, GEMIN4, MEN1, NUMA1, EPN1, HIRA, EME2, FASTK, BAG6, FBXL14, CDC37, CDT1, ZC3H7B, PSMD3, NLE1, KHSRP
